Organism: Homo sapiens
Source: miEAA, miRTarBase mature

microRNAs (57):
- hsa-miR-93-5p
- hsa-miR-5590-5p
- hsa-miR-607
- hsa-miR-767-5p
- hsa-miR-889-3p
- hsa-miR-6773-3p
- hsa-miR-6749-3p
- hsa-miR-8485
- hsa-miR-4635
- hsa-miR-4769-3p
- hsa-miR-654-3p
- hsa-miR-192-5p
- hsa-miR-33a-5p
- hsa-miR-548az-5p
- hsa-miR-1305
- hsa-miR-1295b-5p
- hsa-miR-4693-3p
- hsa-miR-1260a
- hsa-miR-548t-3p
- hsa-miR-548ap-3p
- hsa-miR-548o-3p
- hsa-miR-106a-5p
- hsa-miR-1323
- hsa-miR-4786-3p
- hsa-miR-548aa
- hsa-miR-5196-3p
- hsa-miR-5585-3p
- hsa-miR-200c-5p
- hsa-miR-342-3p
- hsa-miR-1912-3p
- hsa-miR-17-5p
- hsa-miR-502-3p
- hsa-miR-20a-5p
- hsa-miR-20b-5p
- hsa-miR-361-5p
- hsa-miR-1260b
- hsa-miR-548t-5p
- hsa-miR-382-3p
- hsa-miR-362-3p
- hsa-miR-6771-3p
- hsa-miR-4719
- hsa-miR-576-5p
- hsa-miR-5011-5p
- hsa-miR-526b-3p
- hsa-miR-500b-3p
- hsa-miR-329-3p
- hsa-miR-31-5p
- hsa-miR-1183
- hsa-miR-550a-3p
- hsa-miR-551b-5p
- hsa-miR-106b-5p
- hsa-miR-501-3p
- hsa-miR-190a-3p
- hsa-miR-519d-3p
- hsa-miR-532-3p
- hsa-miR-1279
- hsa-miR-1224-3p

microRNA set: ZC3H12C
